Golgi medial cisterna
Dictyostelium discoideum, Gene Ontology annotations

The middle Golgi cisterna (or cisternae).

Identifier: GO:0005797
Synonyms: Golgi apparatus medial cisterna
Parent terms: is a Golgi cisterna
Aspect: cellular component
Evidence codes: IBA biological aspect of ancestor; ISS sequence or structural similarity

Genes annotated directly (3):
- yipf6 (Yip1 domain-containing protein): located in, ISS
- DDB_G0288009 (UPF0663 family protein): is active in, IBA
- DDB_G0283831 (hypothetical protein): is active in, IBA
